hereditary multiple osteochondromas
Homo sapiens, GenCC gene-disease validity submissions

Identifier: MONDO:0005508

Genes (2):
- EXT1 (exostosin glycosyltransferase 1): supportive (autosomal dominant, Orphanet) PMID:20301413
- EXT2 (exostosin glycosyltransferase 2): supportive (autosomal dominant, Orphanet) PMID:20301413
